Disease: mitochondrial DNA depletion syndrome 9
Species: Rattus norvegicus
Database: Alliance of Genome Resources disease annotations
Description: A mitochondrial DNA depletion syndrome that is characterized by infantile onset of hypotonia, lactic acidosis, severe psychomotor retardation, progressive neurologic deterioration, and excretion of methylmalonic acid, and has material basis in autosomal recessive inheritance of homozygous or compound heterozygous mutation in the alpha subunit of the succinate-CoA ligase gene on chromosome 2p11.
Identifier: DOID:0080128
Synonyms: fatal infantile lactic acidosis; Mitochondrial DNA Depletion Syndrome 9 (Encephalomyopathic Type with Methylmalonic Aciduria); mitochondrial DNA depletion syndrome 9 (encephalomyopathic with methylmalonic aciduria); MTDPS9; SUCLG1-RELATED CONDITION
Parent terms: is a autosomal recessive disease; is a mitochondrial DNA depletion syndrome; is a lactic acidosis; is a Succinate-Coa Ligase Deficiency
Evidence codes: IEA electronic annotation

Associated genes (1):
- Suclg1 (succinate-CoA ligase GDP/ADP-forming subunit alpha): implicated via orthology, IEA based on SUCLG1 (Hsa)
